microRNA set: IFT80
Species: Homo sapiens
Database: miEAA, NPInter mature

microRNAs (65):
- hsa-miR-508-3p
- hsa-miR-494-3p
- hsa-miR-144-3p
- hsa-miR-944
- hsa-miR-1231
- hsa-miR-2113
- hsa-miR-599
- hsa-miR-3149
- hsa-miR-199b-5p
- hsa-miR-132-3p
- hsa-miR-3129-5p
- hsa-miR-19a-3p
- hsa-miR-610
- hsa-miR-367-3p
- hsa-miR-1200
- hsa-miR-4324
- hsa-miR-4275
- hsa-miR-188-3p
- hsa-miR-98-5p
- hsa-miR-1269a
- hsa-miR-422a
- hsa-miR-9-3p
- hsa-miR-204-5p
- hsa-miR-544a
- hsa-miR-2115-3p
- hsa-miR-423-3p
- hsa-miR-20a-3p
- hsa-miR-567
- hsa-miR-320d
- hsa-miR-378c
- hsa-miR-145-3p
- hsa-miR-2054
- hsa-miR-19b-1-5p
- hsa-miR-374a-3p
- hsa-miR-212-5p
- hsa-miR-199a-5p
- hsa-miR-297
- hsa-miR-361-3p
- hsa-miR-299-3p
- hsa-miR-1236-3p
- hsa-miR-320a-3p
- hsa-miR-4644
- hsa-miR-548x-3p
- hsa-miR-211-5p
- hsa-miR-19b-2-5p
- hsa-miR-196b-3p
- hsa-miR-3120-3p
- hsa-miR-216b-5p
- hsa-miR-4305
- hsa-miR-320c
- hsa-miR-581
- hsa-miR-548d-3p
- hsa-miR-320b
- hsa-miR-1298-5p
- hsa-miR-499a-3p
- hsa-miR-378a-3p
- hsa-miR-196a-3p
- hsa-miR-378b
- hsa-miR-570-3p
- hsa-miR-129-2-3p
- hsa-miR-511-5p
- hsa-miR-559
- hsa-miR-4289
- hsa-miR-3163
- hsa-miR-544b
